# 11b-Hydroxyandrost-4-ene-3,17-dione

Organism: Homo sapiens
Source: Harmonizome dataset HMDB Metabolites of Enzymes
Set type: metabolite
Association: protein-metabolite associations by manual literature curation
Measurement: association by literature curation

Genes (10):
HSD17B8, HSD17B6, HSD17B7, CYP11B2, HSD11B2, HSD17B12, CYP11B1, HSD11B1, HSD17B1, HSD17B2

Link: http://www.hmdb.ca/metabolites/HMDB06773
